# ZSCAN12 (zinc finger and SCAN domain containing 12)

Organism: Homo sapiens
Source: ChEA3 tissue library, breast
Content: genes co-expressed with the factor in samples of this tissue

Co-expressed genes (300):
LINC02210, OLA1P2, AL353898.1, AC016712.1, TMEM266, PSPN, TCEANC2, LRRC34, ZNF321P, RP11-586D19.1, DIRAS2, ACTG1P9, TSSC2, TYW5, NMNAT1, AP006285.1, AP006285.2, HAMP, MSANTD1, IHO1, SETDB2, CCDC150, KCNJ14, DDX50P1, GEMIN6,
PAPOLG, AC156455.2, TCF23, MEIOC, TAF8, FRRS1L, MED17, CRYZL1, CA14, ZNF283, FAM221A, RP11-307A17.2, NANOG, ZNF567, RP4-701O16.5, C2orf81, MRLN, RP11-809N15.3, AICDA, BRDT, RP11-820K3.3, ZKSCAN7, RP11-1109M24.14, TMEM116, BEST1,
PRR23C, CRLF3, LRRC19, SLC36A2, CEP112, ZNF556, RP11-231P20.2, FOXL2NB, ZNF619, CIBAR1P2, ZNF483, CTD-2568A17.1, CD160, RP5-1198O20.5, CTD-3105H18.14, IAPP, STPG1, AIRE, HYKK, LRRC57, RNF125, CFAP97D1, IL40, ZNF549, GTPBP10,
PKD2L2, ATP1A4, FCAR, CCDC27, RP11-124D2.7, FUT1, RP11-310N16.1, ABHD1, POLK, ST18, LMNTD1, RP11-506B6.7, MTND4P30, DRAXIN, SMIM31, CLLU1, C2CD3, TRIM6, DLEU1, FBXW10, NAP1L6P, NPFFR1, MOBP, HAUS3, NSRP1,
SPRYD4, HAP1, CTD-2547L16.3, AC025335.1, LRRC49, SLC26A8, SEC14L6, CA5A, DACT3, SLC22A20P, LILRA5, ZBTB8B, C12orf43, LRRC2, CTD-2192J16.17, PABIR3, CNBD2, RP11-15G8.1, PLA2G4D, AKAP6, AC074019.2, ZNF383, ZNF546, ZNF791, RP11-159F24.2,
SCN3B, METTL2B, KCNE1, AL354828.2, RP11-617J18.1, TMEM236, ZNF430, TMEM169, RP11-551L14.4, CCL16, DFFB, RP11-648O15.1, UQCRHL, HNF1A, ZNF774, NOS1, NIM1K, RP11-58E21.1, ZNF726, AC111200.2, DNAJC24, MTCO1P25, RP11-111M22.2, NRXN3, ASB11,
RP11-444E17.6, TERB1, NLRP12, ARL10, IDO2, FAM221B, SLC71A3P, XXBAC-BPG248L24.12, CDHR4, MORN3, IZUMO1, CTC-539A10.7, TM2D1, TSPAN10, MAP3K15, PDCD6IPP2, UTS2B, PTGES3L, RGR, FAAP24, HTR3B, C17orf75, SLC16A10, SHC1P2, MS4A10,
ZNF835, DNTTIP2, ACBD7, ST3GAL2, SGTB, IRAK1BP1, TAS2R4, INSL6, ENPP6, SIGLEC8, ZNF225, DEPDC4, ZNF716, SLC25A34, FFAR4, DHODH, TIMM23B, ZNF713, TRNAU1AP, CCR4, AP005901.1, C20orf144, RP1-34L19.1, IARS2P1, NUP42,
KCTD19, ARHGAP28, CEACAM22P, PSMD10P2, HRH4, ARIH2OS, RP11-1016B18.1, ARSK, KBTBD6, RP11-644F5.10, RAD9B, ZNF397, MISO1, MIR9-1HG, OR13I1P, FAM178B, CYP20A1, LRP2BP, SCO1, CCDC38, ZNF200, CTD-3006G17.2, LPO, TVP23C, HSCB,
SLC35E3, RP11-365F18.3, PRDM7, SLC5A5, LYRM7, MTFMT, RPS6P20, DDX25, RP11-77H9.1, MED9, RP11-270F18.2, KCNK10, RP11-849H4.2, RP1-296G17.3, RP11-290L7.5, CCDC81, GVQW1, H2BC26, RP11-646I6.3, UBE2L5, MTO1, BCL2L14, PCDHGA6, ESYT3, MYL10,
ATCAY, ZNF596, GRK7, ADGRD2, WDR17, PEAK1, SLC19A4P, MRPS17P1, RP11-44D5.1, UNC45B, ZCCHC4, CLNK, SLC4A5, TMEM41B, PRKG2, MORN4, LYRM4, MDS2, CRIPTO3, ZNF891, RILPL2, RP11-429P3.2, ZNF345, LRRC36, SNUPN,
OR51E2, ZNF684, SMIM8, ART4, ACSBG1, ZNF445, C16orf95, RPP14, AK3P4, PPP1R27, ZNF554, HSPE1P10, RP11-266L9.1, ST8SIA5, TMEM68, PANO1, MTCO3P21, OR4A14P, ZNF765, YWHAQP5, CFAP300, RP5-961K14.2, ABRAXAS1, LRRC74BNL, OR7D2
